Organism: Homo sapiens
Source: Enrichr library Rare Diseases AutoRIF Gene Lists
Set type: genes associated with a disease
Resource: https://amp.pharm.mssm.edu/geneshot/

Genes (205):
ABCB1, ABCC2, ACE, ACR, ACTA2, ACTG2, ADM, ADRA2A, AGA, ALB, ANG, APC, APOB, APP, ARX, BAD, BAX, BCL2, BCR, BOLL, BSN, C3, C9, CAD, CALB2,
CALCA, CAPS, CASP3, CD1A, CD34, CD4, CD68, CFTR, CHAT, CIC, CLDN23, CLMP, CPM, CPO, CPZ, CREB1, CRP, CYP3A4, CYP3A5, DCT, DCTD, DGUOK, DMD, DPT, EDN3,
EDNRB, EFS, EGF, ELAVL3, ELAVL4, ELL, ERAS, ETHE1, EVC, EVC2, EYS, F2, FAS, FES, FLNA, FOS, FOXF1, GAN, GANC, GDA, GDNF, GFAP, GLS, GML, GNAS,
GNRH1, GNRHR, GPI, GRP, HGF, HP, HPN, HTT, ICAM1, IDE, IK, IL10, IL6, IL9, INA, INHA, ITCH, ITGA2B, ITGB3, KIT, KY, L1CAM, LARS1, LHCGR, LMOD1,
MAG, MAGEL2, MAK, MAL, MAP2, MARCO, MBP, MCC, MECP2, MNX1, MOK, MPO, MPV17, MSC, MSN, MTHFR, MTM1, MVP, MYC, MYCN, MYH11, MYH9, MYLK, NAV1, NBAS,
NDRG4, NODAL, NOS1, NOS2, NPY, NRP1, NUP35, OSCAR, PAH, PAX3, PCNA, PDCD1, PDF, PGF, PGP, PHOX2A, PHOX2B, PIP, PKD2, PLEC, PML, POLE, POLG, POLG2, POLR1C,
POLR1D, POMC, PRKAR1A, PRKN, PRSS1, PTEN, PTGS2, PTS, RAD21, RB1, RBPMS, RBPMS2, REN, RET, RHO, RUNX1, SACS, SCD, SCN5A, SCO2, SCT, SELL, SLC26A3, SLC6A8, SLCO1B1,
SMARCA2, SMARCA4, SMTN, SOX10, SPINK1, SPRY2, SRF, SRI, SSB, STAR, STAT3, TAT, TCAP, TCOF1, TEC, TERF2IP, TFAM, TLX1, TLX2, TNF, TNFSF13B, TPM3, TRH, TRIO, TWNK,
TYMP, TYR, UCHL1, UPP1, VIP

Gene list: Intestinal pseudo-obstruction
